Organism: Sus scrofa
Source: Gene Ontology annotations
Aspect: biological process
Evidence codes: IBA biological aspect of ancestor; IEA electronic annotation; ISS sequence or structural similarity

Genes annotated directly (6):
- ALKBH8 (alkB homolog 8, tRNA methyltransferase): involved in, IBA; IEA
- ELP4 (elongator acetyltransferase complex subunit 4): involved in, IEA; IBA
- GTPBP3 (GTP binding protein 3, mitochondrial): involved in, IBA
- KTI12 (KTI12 chromatin associated homolog): involved in, IBA
- MOCS3 (molybdenum cofactor synthesis 3): involved in, ISS; IEA
- TRMT9B (tRNA methyltransferase 9B (putative)): involved in, IBA

Genes annotated directly: involved in, IEA (10):
- ELP1 (elongator acetyltransferase complex subunit 1)
- MTO1 (mitochondrial tRNA translation optimization 1)
- CTU1 (cytosolic thiouridylase subunit 1)
- TRMT112 (tRNA methyltransferase activator subunit 11-2)
- ELP6 (elongator acetyltransferase complex subunit 6)
- ELP3 (elongator acetyltransferase complex subunit 3)
- ELP5 (elongator acetyltransferase complex subunit 5)
- CTU2 (cytosolic thiouridylase subunit 2)
- URM1 (ubiquitin related modifier 1)
- ELP2 (elongator acetyltransferase complex subunit 2)

Further genes annotated to more specific terms (3):
- LOC100516084
- MPST (mercaptopyruvate sulfurtransferase)
- TRMU (tRNA mitochondrial 2-thiouridylase)

GO term: tRNA wobble uridine modification
The process in which a uridine at position 34 of a tRNA is post-transcriptionally modified. The wobble nucleoside of the tRNA sequence  (position 34) corresponds to the first position of the anticodon.
Identifier: GO:0002098
Parent terms: is a tRNA wobble base modification
Child terms with annotated genes: tRNA wobble position uridine thiolation (6); tRNA wobble base 5-methoxycarbonylmethyl-2-thiouridinylation (2); mitochondrial tRNA wobble uridine modification (2)
